AL amyloidosis
Homo sapiens, Enrichr library Rare Diseases AutoRIF ARCHS4 Predictions

Set type: genes associated with a disease
Resource: https://amp.pharm.mssm.edu/geneshot/

Genes (200):
PIK3R5, ARG1, SH3BP1, SLC15A3, H6PD, OGFR, CD4, NFKB2, GNAI2, MAN2B1, VASP, EPHX1, SIRPA, SPHK1, LGALS9, C8A, F9, CTSD, C4A, ARHGEF2, PPP6R1, CHMP4B, ADORA2A, RELB, MBL2,
PAH, TPP1, WDR81, HLA-A, TYK2, MAP2K3, STK40, APOA5, TNFRSF1A, ORM1, RAB5C, LITAF, LILRB2, TICAM1, USF2, SLC66A2, ANG, IFNGR2, ZC3H12A, MAT1A, CCR5, TCIRG1, EHD1, TLN1, NFKB1,
ARSA, TRIM25, C1QC, SDS, CSF1R, C8B, HPR, RHOG, TNIP1, LRP10, MYO9B, PSAP, CD68, CTSH, ITIH4, OSCAR, CYP2C8, APOC4-APOC2, LAMP1, CFB, CTSA, CD14, TGOLN2, SUN2, APH1A,
TAP1, CREG1, SBNO2, ARHGEF11, FLVCR2, FURIN, SLCO2B1, EMILIN2, CLCN7, C1RL, NAGLU, TYMP, ITIH1, RNF19B, TLR2, APOC1, DPYS, PNPLA6, NUCB1, SERPINA1, TMEM127, CCR1, RXRA, BCL3, TNFAIP2,
TFE3, CAPZB, PLEKHO2, TNFRSF14, TGFB1, STAT6, CYP2C9, IL13RA1, PARP10, SQOR, RAB35, EML3, LILRB4, ACSM5, CD163, DPP7, AP5B1, KHNYN, SIGLEC1, ANXA11, MAPKAPK2, HCK, SEPTIN9, PIM3, PROC,
LAP3, CTDSP1, RAPGEF1, PLEKHM2, FBRS, DHX58, PILRA, PFKFB3, PRKCD, TBC1D2B, AGXT, C2, EHBP1L1, CYP27A1, IL4R, GRAMD1A, C1QA, ASGR2, GRINA, LAPTM5, SPSB1, C4B, CYP2E1, HPX, C1S,
ARAP1, IL10RA, PLG, PLAUR, MVP, NPL, ORM2, IFI30, GAK, FCGRT, STXBP2, ELF4, SPI1, SIGLEC9, ISY1-RAB43, ICAM1, AMPD3, CPB2, MGAT1, TOM1, ABCD1, SLC38A10, KLF13, RP5-966M1.6, CEBPB,
GRN, GBP2, CTSZ, NINJ1, MOGS, PIK3AP1, ACSL1, GAA, GPR84, DNM2, RPS6KA1, MAP3K11, SLC22A1, TNFRSF1B, TPCN1, CYBA, FTL, CTSB, SDF4, APOC2, TMBIM1, EFHD2, HELZ2, UNC93B1, PPP1R18
